negative regulation of cytoskeleton organization (GO:0051494)
Drosophila melanogaster, FlyEnrichr library GO Biological Process 2018

Set type: genes annotated to a Gene Ontology biological process

Genes (9):
- Cip4 (Cdc42-interacting protein 4)
- cpa (capping protein alpha)
- gish (gilgamesh)
- Kank (kank)
- mwh (multiple wing hairs)
- RhoGAP92B (Rho GTPase activating protein at 92B)
- spoon (spoonbill)
- ssh (slingshot)
- twf (twinfilin)
